# Golgi to plasma membrane protein transport

Organism: Drosophila melanogaster
Source: Gene Ontology annotations
Aspect: biological process
Evidence codes: IBA biological aspect of ancestor; IEA electronic annotation; IGI genetic interaction; IMP mutant phenotype; ISS sequence or structural similarity

The directed movement of proteins from the Golgi to the plasma membrane in transport vesicles that move from the trans-Golgi network to the plasma membrane. Golgi to plasma membrane transport precedes exocytosis.

Genes annotated directly (8):
- Arf1 (ADP ribosylation factor 1): involved in, IGI with Sec71 PMID:28420712; IMP PMID:28420712
- Syx16 (Syntaxin 16): involved in, IEA
- Sec6 (Secretory 6): involved in, IMP PMID:15728258
- wls (wntless): involved in, IMP PMID:22108505
- CG9356 (uncharacterized protein): involved in, IEA; IBA
- Sec5 (Secretory 5): involved in, IMP PMID:15728258
- Sec71 (Secretory 71): involved in, IGI with Arf1 PMID:28420712
- CG5447 (uncharacterized protein): involved in, ISS

Genes annotated directly: involved in, IBA (8):
- Arfrp1 (ADP-ribosylation factor related protein 1)
- Vamp7 (Vesicle-associated membrane protein 7)
- Sys1 (Sys1 golgi trafficking protein)
- comt (comatose)
- Nsf2 (N-ethylmaleimide-sensitive factor 2)
- CG7083 (uncharacterized protein)
- sau (sauron)
- CG31495 (uncharacterized protein)

Identifier: GO:0043001
Parent terms: is a Golgi to plasma membrane transport; is a protein transport; is a establishment of protein localization to plasma membrane; is a protein localization to plasma membrane
